Set: cam
Species: Homo sapiens
Database: Harmonizome dataset GeneRIF Biological Term Annotations
Set type: biological term
Association: gene-biological term associations from literature-supported statements describing functions of genes
Measurement: association by literature curation

Genes (81):
ADCY8, AKT1, ANGPT2, ANXA2, ARHGEF7, ARRB1, ARRB2, ATP2B4, BCL2, CABP1, CACNA1C, CALM1, CALM3, CAMK2A, CAMK2B, CAMK2D, CAMK2G, CAMKK2, CAMKMT, CASR, CAST, CCP110, CETN1, CFLAR, CTNND1,
DAPK1, DPYSL2, DRD2, EGFR, EPOR, ERBB2, ESR1, F2R, FADD, FAS, FASLG, FKBP8, GJA1, GJA8, GRB7, HSP90AA1, HTR2C, IL1A, IL1B, INS, ITGAV, JAK2, KCNH1, KCNQ2, KRT7,
KRTAP5-2, L1CAM, MAPK11, MAPT, MIP, MYBPC3, MYLK2, MYO7A, NOS1, NOS2, NOS3, NPY1R, PCP4, PICALM, PPP3CA, PRKAA1, RGS4, RYR2, SCN1A, SCN5A, SELL, SMARCA4, SRY, STIM1, TNF,
TRPC6, TRPM2, TRPV6, UNC13B, VAV1, WNK4
